# 2957-21-3

Organism: Homo sapiens
Source: DSigDB
Evidence: ChEMBL activity

Targets (1):
- ATM (ATM serine/threonine kinase): Potency 39810.7 nM
